Organism: Homo sapiens
Source: Enrichr library Rummagene transcription factors
Set type: gene sets mined from supplementary tables of open-access papers
Resource: https://rummagene.com/

Genes (30):
SFXN3 TNFRSF10D CHIC2 SLC2A14 TNFRSF10A C1R SHC1 ZC3H12A TNFRSF10C SH3PXD2B EGR1 EHD2 HK3 TNFRSF10B YEATS2 ZNF496 CD53 PPP1R3B CSF1R TRPC4 ARHGDIB PHC2 KCNK3 SLC2A3 COLGALT1
S1PR3 NOCT DDX21 SLC2A1 NOTCH2

Gene list: PMC10363146-41598 2023 38681 MOESM1 ESM.pdf-435-RLF RLF
Study: PMC10363146
